Organism: Homo sapiens
Source: Gene Ontology annotations
Aspect: biological process
Evidence codes: IBA biological aspect of ancestor

Genes annotated directly (2):
- SLC27A1 (solute carrier family 27 member 1): involved in, IBA
- SLC27A4 (solute carrier family 27 member 4): involved in, IBA

GO term: medium-chain fatty acid transport
The directed movement of a medium-chain fatty acid into, out of or within a cell, or between cells, by means of some agent such as a transporter or pore. A medium-chain fatty acid has an aliphatic tail containing 6 to 12 carbons.
Identifier: GO:0001579
Parent terms: is a fatty acid transport
